Organism: Homo sapiens
Source: Enrichr library Rare Diseases AutoRIF ARCHS4 Predictions
Set type: genes associated with a disease
Resource: https://amp.pharm.mssm.edu/geneshot/

Genes (200):
KDM7A, N4BP1, SH3BP1, SEPTIN9, GBP2, XAB2, TET3, DENND4B, TLE3, GMIP, FBRS, CARMIL2, TRAPPC10, PREX1, PHRF1, SUN2, STK40, TRAF1, PIK3R5, PCNX1, ARAP1, ARHGAP27, RELB, TNIP1, MYO1G,
VASP, OGFR, KDM3B, LCP1, DOCK8, RNF19B, GATAD2A, ZNF710, PPP6R1, MAN2B1, SRRM2, CSNK1G2, TCF20, ATXN2L, WIPF1, CRYBG1, AOAH, HCK, NUP153, STAT6, ANAPC2, NBEAL2, ARHGEF2, GVINP1, PTK2B,
ITGAX, TRIM25, ZNF592, HCLS1, UBTF, NADK, MAP3K3, TACC3, CCDC88C, PLCB2, IL17RA, KDM2A, REXO1, MED25, CLASRP, GRK6, PARP14, EMILIN2, ARHGAP45, ADAR, CBL, ARHGAP4, NCKAP1L, TRIP12, MCM3AP,
TCIRG1, USP12, TRANK1, DCAF15, LMNB1, TLN1, WAPL, TRAPPC14, CTDP1, IKZF1, MAML1, SORL1, PBX2, POLR2A, HNRNPUL1, SMG1, CYTH1, PPP4R3A, AKAP13, EP300, DOT1L, CTSS, FMNL1, SMAP2, KDM2B,
CNOT1, NIN, STK4, SMCR8, NSD1, GNA13, LRCH4, FAM53B, RAB35, NLRC5, DOCK11, TEP1, TNFRSF1B, NCF2, WDR26, AP5B1, SRCAP, HTT, ACIN1, CREBBP, EHD1, ETS1, SSH2, GAK, TLR2,
CNOT3, ARHGAP30, TYK2, SUPT6H, UPF1, WNK1, DDX17, ELF4, NFKB2, TLR8, BAZ2A, BAZ1A, TRRAP, BACH1, XPO6, MCL1, RNF213, KHNYN, MX2, PIK3CD, SBNO2, MSL2, CMTR1, RPS6KA1, KMT2B,
STX11, TMC6, AKNA, SETD1B, SP1, KDM5C, KLF13, PIK3AP1, AC013264.1, RAPGEF1, SMCHD1, RESF1, UBR4, NUP210, CSK, PRMT2IP, IL4R, DNM2, MARK2, GRK2, LYN, WDR81, IGF2R, PTPRJ, DIDO1,
RNF169, RBM33, ELL, PTPN6, MYO9B, EHBP1L1, ARHGEF1, HCFC1, TENT4A, HELZ2, POM121, ADCY7, PRKCD, NOD2, LAPTM5, THEMIS2, SF1, TFEB, ZNF267, RELT, DOCK2, MED13L, LILRB2, IL10RA, PELI1

Gene list: ICF syndrome
